Organism: Homo sapiens
Source: Enrichr library DisGeNET
Set type: genes associated with a disease
Resource: https://www.disgenet.org

Genes (18):
- PLOD1 (procollagen-lysine,2-oxoglutarate 5-dioxygenase 1)
- TGFBR2 (transforming growth factor beta receptor 2)
- COL3A1 (collagen type III alpha 1 chain)
- COL1A1 (collagen type I alpha 1 chain)
- CDKN2B (cyclin dependent kinase inhibitor 2B)
- MMP9 (matrix metallopeptidase 9)
- TGFBR1 (transforming growth factor beta receptor 1)
- SMAD3 (SMAD family member 3)
- MTHFR (methylenetetrahydrofolate reductase)
- LOXL1 (lysyl oxidase like 1)
- COL5A1 (collagen type V alpha 1 chain)
- CBS (cystathionine beta-synthase)
- PHACTR1 (phosphatase and actin regulator 1)
- ICAM1 (intercellular adhesion molecule 1)
- AGT (angiotensinogen)
- NOS3 (nitric oxide synthase 3)
- FBN1 (fibrillin 1)
- APOE (apolipoprotein E)

Set: Aneurysm, Dissecting
